# PIP(20:1(11Z)/18:1(9Z))

Organism: Homo sapiens
Source: Harmonizome dataset HMDB Metabolites of Enzymes
Set type: metabolite
Association: protein-metabolite associations by manual literature curation
Measurement: association by literature curation

Genes (80):
- ACAP1 (ArfGAP with coiled-coil, ankyrin repeat and PH domains 1)
- ASAP1 (ArfGAP with SH3 domain, ankyrin repeat and PH domain 1)
- ATP10A (ATPase phospholipid transporting 10A (putative))
- ATP10B (ATPase phospholipid transporting 10B (putative))
- ATP10D (ATPase phospholipid transporting 10D (putative))
- ATP11A (ATPase phospholipid transporting 11A)
- ATP11B (ATPase phospholipid transporting 11B (putative))
- ATP11C (ATPase phospholipid transporting 11C (ATP11C blood group))
- ATP8A1 (ATPase phospholipid transporting 8A1)
- ATP8A2 (ATPase phospholipid transporting 8A2)
- ATP8B1 (ATPase phospholipid transporting 8B1)
- ATP8B2 (ATPase phospholipid transporting 8B2)
- ATP8B3 (ATPase phospholipid transporting 8B3)
- ATP8B4 (ATPase phospholipid transporting 8B4 (putative))
- ATP9A (ATPase phospholipid transporting 9A)
- CAVIN2 (caveolae associated protein 2)
- INPP5D (inositol polyphosphate-5-phosphatase D)
- INPPL1 (inositol polyphosphate phosphatase like 1)
- PIGA (phosphatidylinositol glycan anchor biosynthesis class A)
- PIGB (phosphatidylinositol glycan anchor biosynthesis class B)
- PIGC (phosphatidylinositol glycan anchor biosynthesis class C)
- PIGF (phosphatidylinositol glycan anchor biosynthesis class F)
- PIGG (phosphatidylinositol glycan anchor biosynthesis class G (EMM blood group))
- PIGH (phosphatidylinositol glycan anchor biosynthesis class H)
- PIGL (phosphatidylinositol glycan anchor biosynthesis class L)
- PIGM (phosphatidylinositol glycan anchor biosynthesis class M)
- PIGN (phosphatidylinositol glycan anchor biosynthesis class N)
- PIGO (phosphatidylinositol glycan anchor biosynthesis class O)
- PIGQ (phosphatidylinositol glycan anchor biosynthesis class Q)
- PIGS (phosphatidylinositol glycan anchor biosynthesis class S)
- PIGT (phosphatidylinositol glycan anchor biosynthesis class T)
- PIGU (phosphatidylinositol glycan anchor biosynthesis class U)
- PIGV (phosphatidylinositol glycan anchor biosynthesis class V)
- PIGW (phosphatidylinositol glycan anchor biosynthesis class W)
- PIGX (phosphatidylinositol glycan anchor biosynthesis class X)
- PIGY (phosphatidylinositol glycan anchor biosynthesis class Y)
- PIGZ (phosphatidylinositol glycan anchor biosynthesis class Z (Gwada blood group))
- PIK3C3 (phosphatidylinositol 3-kinase catalytic subunit type 3)
- PIK3CA (phosphatidylinositol-4,5-bisphosphate 3-kinase catalytic subunit alpha)
- PIK3CB (phosphatidylinositol-4,5-bisphosphate 3-kinase catalytic subunit beta)
- PIK3CD (phosphatidylinositol-4,5-bisphosphate 3-kinase catalytic subunit delta)
- PIK3CG (phosphatidylinositol-4,5-bisphosphate 3-kinase catalytic subunit gamma)
- PIP4P1 (phosphatidylinositol-4,5-bisphosphate 4-phosphatase 1)
- PIP4P2 (phosphatidylinositol-4,5-bisphosphate 4-phosphatase 2)
- PISD (phosphatidylserine decarboxylase)
- PITPNA (phosphatidylinositol transfer protein alpha)
- PITPNB (phosphatidylinositol transfer protein beta)
- PITPNC1 (phosphatidylinositol transfer protein cytoplasmic 1)
- PITPNM1 (phosphatidylinositol transfer protein membrane associated 1)
- PITPNM2 (phosphatidylinositol transfer protein membrane associated 2)
- PITPNM3 (PITPNM family member 3)
- PLA1A (phospholipase A1 member A)
- PLCB1 (phospholipase C beta 1)
- PLCB2 (phospholipase C beta 2)
- PLCB3 (phospholipase C beta 3)
- PLCB4 (phospholipase C beta 4)
- PLCD1 (phospholipase C delta 1)
- PLCD3 (phospholipase C delta 3)
- PLCD4 (phospholipase C delta 4)
- PLCE1 (phospholipase C epsilon 1)
- PLCG1 (phospholipase C gamma 1)
- PLCG2 (phospholipase C gamma 2)
- PLCH1 (phospholipase C eta 1)
- PLCH2 (phospholipase C eta 2)
- PLCXD1 (phosphatidylinositol specific phospholipase C X domain containing 1)
- PLCXD2 (phosphatidylinositol specific phospholipase C X domain containing 2)
- PLCXD3 (phosphatidylinositol specific phospholipase C X domain containing 3)
- PLCZ1 (phospholipase C zeta 1)
- PLEKHA8 (pleckstrin homology domain containing A8)
- PLSCR1 (phospholipid scramblase 1)
- PLSCR2 (phospholipid scramblase 2)
- PLSCR3 (phospholipid scramblase 3)
- PLSCR4 (phospholipid scramblase 4)
- PLSCR5 (phospholipid scramblase family member 5)
- PLTP (phospholipid transfer protein)
- PREX1 (phosphatidylinositol-3,4,5-trisphosphate dependent Rac exchange factor 1)
- PTDSS1 (phosphatidylserine synthase 1)
- PTDSS2 (phosphatidylserine synthase 2)
- PTEN (phosphatase and tensin homolog)
- TPTE2 (transmembrane phosphoinositide 3-phosphatase and tensin homolog 2)

Link: http://www.hmdb.ca/metabolites/HMDB10000
